Factor: hif-1 (Hypoxia-inducible factor 1;PAS domain-containing protein)
Species: Caenorhabditis elegans
Database: GTRD 18.06
Method: at least one ChIP-seq meta-cluster of the factor in the promoter, -1000 to +100 bp from the transcription start site

Bound genes (1394):
21ur-10524, 21ur-10600, 21ur-10648, 21ur-10649, 21ur-10803, 21ur-10851, 21ur-1087, 21ur-10927, 21ur-11090, 21ur-11261, 21ur-11359, 21ur-11529, 21ur-11572, 21ur-11631, 21ur-11734, 21ur-12279, 21ur-12468, 21ur-12496, 21ur-12859, 21ur-13, 21ur-13201, 21ur-13424, 21ur-13444, 21ur-13550, 21ur-1357,
21ur-13616, 21ur-13751, 21ur-138, 21ur-14023, 21ur-14129, 21ur-14312, 21ur-14318, 21ur-14806, 21ur-14981, 21ur-15024, 21ur-15028, 21ur-15257, 21ur-15409, 21ur-15445, 21ur-15622, 21ur-1867, 21ur-220, 21ur-2216, 21ur-2239, 21ur-2298, 21ur-2459, 21ur-2469, 21ur-2786, 21ur-2893, 21ur-3359,
21ur-356, 21ur-3741, 21ur-3824, 21ur-3838, 21ur-3901, 21ur-3962, 21ur-3995, 21ur-409, 21ur-4340, 21ur-4621, 21ur-4887, 21ur-5229, 21ur-5389, 21ur-5470, 21ur-5535, 21ur-5998, 21ur-6081, 21ur-6245, 21ur-6544, 21ur-6602, 21ur-6618, 21ur-6692, 21ur-6829, 21ur-7825, 21ur-8108,
21ur-8200, 21ur-8450, 21ur-8564, 21ur-8796, 21ur-8851, 21ur-8859, 21ur-8870, 21ur-936, 21ur-9650, 21ur-9930, abcf-2, acdh-13, acdh-9, acer-1, adm-4, adr-1, adss-1, aex-4, agl-1, AH9.7, ahsa-1, ain-1, aip-1, aipl-1, aka-1,
akap-17A, aldo-1, algn-14, algn-6, aman-2, anr-20, ant-1.1, apb-1, app-1, ari-1.4, arrd-19, arv-1, ash-2, atad-3, atf-6, atp-1, atp-2, atp-3, atp-5, attf-2, atx-2, B0024.11, B0035.3, B0041.8, B0041.9,
B0285.3, B0348.10, B0350.73, B0350.t1, B0393.10, B0393.12, B0464.6, B0464.9, B0511.17, B0523.6, bag-1, bath-42, bet-2, bir-1, bmy-1, bop-1, btbd-10, btf-1, C01B10.9, C01G10.10, C01G10.7, C01G10.9, C02B4.13, C02B4.3, C02B4.9,
C02B4.t1, C02F4.9, C02F5.15, C04A11.t1, C04E7.t1, C04G6.12, C05B10.19, C06A1.9, C06B3.6, C06B3.7, C06G1.t1, C07A12.19, C07A9.9, C07H6.2, C08B11.13, C08E8.12, C08F8.13, C09E7.7, C09H10.11, C09H10.13, C10C6.8, C13G3.6, C13G3.8, C14A11.9, C14F11.14,
C14F5.10, C14F5.11, C16A3.11, C16C2.7, C16C8.t1, C16C8.t2, C17C3.22, C17C3.23, C17H12.2, C18A11.13, C18B12.4, C18B12.9, C18B2.4, C18D11.3, C24G6.10, C24G6.12, C24H10.2, C24H11.13, C24H11.2, C24H11.t1, C24H12.4, C25A1.1, C26B2.7, C26C6.12, C26D10.4,
C26F1.13, C26F1.14, C26F1.3, C27C12.1, C27C12.4, C27H6.5, C28G1.2, C28G1.9, C28G1.t1, C30C11.14, C30E1.9, C33G3.12, C33G3.t2, C34B4.2, C34C12.2, C34C12.8, C34E10.10, C34G6.13, C36A4.12, C36E6.2, C36E8.11, C37A2.t1, C37H5.15, C37H5.16, C37H5.5,
C41C4.11, C41C4.9, C42D8.14, C42D8.t1, C45B11.8, C45B11.9, C45G9.11, C45G9.2, C46C2.2, C47E8.4, C47G2.4, C47G2.6, C49A9.10, C49C3.15, C49F8.10, C50B6.3, C51F7.3, C51F7.4, C52E4.14, C52E4.8, C53B4.3, C53C7.t1, C53C7.t2, C54C6.9, C54E4.10,
C56A3.4, C56A3.5, C56C10.15, calu-2, cap-2, cars-1, cars-2, cav-2, cblc-1, cbp-1, CC8.2, ccch-1, ccdc-47, cct-1, cct-7, cct-8, cdc-14, cdc-48.1, cdc-73, cdk-7, cdk-9, cdo-1, cebp-2, ced-5, ced-9,
ceh-38, cel-1, cept-1, cept-2, cert-1, cest-5.1, cfim-1, chaf-2, chst-1, clec-126, cls-2, clsp-1, cmtr-1, cnk-1, coa-3, col-38, col-71, comt-4, copd-1, copz-1, coq-2, cox-5A, cox-5B, cox-6A, cox-6B,
cpn-3, cpr-9, cpsf-1, crt-1, csb-1, ctf-4, cwc-15, cwf-19L1, cyc-2.1, cye-1, cyn-10, cyn-4, cysl-2, czw-1, D1007.20, D1007.22, D1046.11, D1046.6, D1046.t1, D2021.5, D2021.6, D2030.2, dad-1, dagl-2, dap-1,
dbt-1, ddp-1, ddx-17, dhhc-14, dhhc-4, dhs-1, dhs-8, din-1, DL2.2, dlc-1, dld-1, dnj-12, dnj-13, dnj-14, dnj-19, dnj-28, dnj-29, dnj-9, dnsn-1, dod-3, dpm-3, dpy-23, drap-1, drr-2, duxl-1,
E01G4.3, E02H1.1, E04F6.6, ears-2, eas-1, eat-16, ech-5, ecps-1, edc-4, eef-1A.1, eef-1A.2, eef-1G, eef-2, eel-1, eelo-2, efk-1, efl-1, egl-30, egl-9, ego-1, eif-1, eif-3.B, eif-3.C, eif-3.E, eif-4A3,
ekl-4, ekl-6, elof-1, elpc-2, emb-1, enee-1, enol-1, enu-3.1, eor-2, epc-1, epg-7, epn-1, erfa-1, erfa-3, ethe-1, exo-1, exoc-7, exos-8, exos-9, F01D4.5, F01G4.6, F02D10.11, F02D10.12, F02D10.t2, F02E9.5,
F02H6.72, F02H6.t1, F07A11.15, F07F6.8, F07H5.5, F08B1.8, F08B6.1, F08G2.13, F08G2.5, F09A5.11, F09E10.10, F09E10.14, F09E5.11, F09E5.18, F09G2.14, F09G2.2, F10E9.11, F10E9.4, F10E9.5, F10E9.7, F11A10.9, F12F6.13, F12F6.14, F13A7.14, F13C5.1,
F13C5.2, F13D11.13, F13D11.9, F13H8.2, F15G9.8, F15G9.t1, F15G9.t2, F16A11.13, F16A11.7, F16A11.9, F17C11.15, F17C11.21, F17C11.24, F17E5.2, F17H10.1, F17H10.8, F17H10.t1, F20D12.10, F20D12.12, F22B5.11, F22B5.12, F22B5.4, F22E12.10, F22E12.9, F22G12.t1,
F25B4.4, F25H9.7, F26A3.4, F26E4.14, F26E4.16, F26F2.7, F26F4.14, F26G1.1, F27C1.16, F27C1.17, F27C1.2, F28C10.3, F28D1.13, F29A7.3, F29A7.6, F29B9.11, F29C4.12, F29C4.t1, F30H5.4, F31D4.2, F31E9.3, F31F7.5, F31F7.6, F32A11.1, F32D8.12,
F32D8.13, F32D8.14, F32D8.5, F32E10.10, F33C8.7, F33C8.9, F35D11.4, F35F10.1, F35F11.4, F35G2.9, F36A2.7, F36A2.9, F38B7.15, F38B7.16, F38E11.10, F38E11.9, F39B2.14, F40B5.2, F40F9.14, F40F9.15, F41D9.t3, F41H10.4, F42C5.14, F42C5.16, F42D1.5,
F42D1.7, F44A2.10, F44A2.t1, F44E2.8, F44E2.9, F44E5.4, F44E5.5, F44E7.17, F44E7.4, F44E7.9, F46B6.15, F46E10.3, F46F2.12, F46H5.2, F47F6.13, F48A11.4, F49D11.12, F49D11.t1, F49D11.t2, F52B5.9, F52C9.10, F52C9.t1, F52D10.12, F52D10.7, F52E10.8,
F53A2.9, F53C11.5, F53E10.6, F53G12.12, F53G12.16, F53H4.4, F54C9.12, F54C9.14, F54C9.16, F54C9.17, F54D5.22, F54D5.9, F54D8.7, F54E7.10, F54E7.11, F54F2.13, F55A11.10, F55A11.11, F55A11.13, F55H12.2, F55H12.9, F56A12.8, F56B3.11, F56F10.10, F56F3.10,
F56F3.11, F56G4.6, F57B10.17, F57B9.1, F57B9.8, F57C2.5, F57F5.7, F57F5.t1, F57G12.1, F58A3.6, F58F12.1, F58G1.11, F58H1.3, F59A7.8, F59B1.8, F59C6.15, F59C6.18, F59C6.19, F59E12.14, famh-136, farl-11, fau-1, fbxa-180, fbxa-90, fbxb-58,
fbxb-72, fbxb-85, fbxl-2, fce-2, fib-1, fipr-17, fkb-6, fld-1, fln-1, frm-10, ftn-1, ftt-2, fubl-2, fust-1, gad-1, gbh-1, gcy-33, gfi-2, gfm-1, gld-2, gldi-8, gldi-9, glel-1, glit-1, gly-5,
gly-9, gmeb-1, gmps-1, gna-1, got-1.2, gpap-1, gpi-1, gsp-2, gst-19, gst-27, gsy-1, gtsf-1, gyf-1, H01A20.4, H06I04.8, H06I04.9, H14A12.3, H18N23.2, H28G03.2, H37A05.6, H41C03.3, hat-1, hcp-6, hda-11, hda-6,
hel-1, hex-3, hgo-1, his-37, hlh-11, hlh-30, hmg-1.2, hmgr-1, hmgs-1, hpo-9, hpr-17, hpr-9, hrpk-1, hrpu-2, hsp-1, hsp-110, hsp-3, hsp-6, hsp-60, hsp-90, hsr-9, htz-1, hxk-1, hxk-2, hxk-3,
hyls-1, icd-1, ifet-1, iff-2, ify-1, ile-2, ilkp-1, imb-1, imb-3, immt-1, ins-39, intk-1, ints-4, ints-8, ipgm-1, ipla-2, ipla-6, ippk-1, iscu-1, jhdm-1, jmjc-1, jmjd-1.2, jmjd-4, jtr-1, K01G5.10,
K02A11.10, K02A11.7, K02A6.3, K02B9.6, K02B9.9, K03C7.11, K04C1.3, K04C2.10, K04C2.11, K04C2.t1, K04C2.t3, K04F10.7, K04G7.1, K07C5.13, K07D4.1, K07D4.2, K08B12.6, K08B12.7, K08B12.8, K08E7.11, K08E7.t1, K08F11.6, K08F11.7, K09A11.t1, K10B3.5,
K10C3.10, K10D2.5, K10H10.11, K10H10.14, K11D2.4, K11G12.6, K11H12.12, K11H12.13, K11H12.8, K12H4.5, kgb-1, kin-14, kin-29, klc-1, klp-13, knl-3, kvs-3, lact-9, larp-1, lcmt-1, ldh-1, ldp-1, lem-2, let-607, let-630,
let-70, let-721, lgg-1, lig-4, lin-35, lin-38, lin-45, lin-46, lin-53, lin-54, lin-59, lin-7, lin-9, linc-105, linc-135, linc-153, linc-78, linc-92, LLC1.120, lmtr-3, lpd-2, lron-10, lrpr-1, M01F1.9, M02B7.2,
M02E1.1, M02F4.t1, M02F4.t2, M03C11.3, M117.11, M117.12, M7.15, M88.10, maa-1, madf-11, mai-1, mai-2, mak-2, malt-1, maph-1.1, marc-5, math-33, mce-1, mcm-10, mcm-3AP, mcrs-1, mdh-1, mdt-19, mdt-22, mdt-9,
mec-10, meic-1, mekk-3, melo-2, mesp-1, met-1, metl-6, mev-1, mex-1, mfsd-13.1, mgrn-1, mib-1, micu-3, mif-4, mig-5, mir-241, mir-353, mir-354, mir-4929, mir-52, mir-54, mir-55, mir-5549, mir-56, mir-8186.2,
miz-1, mmcm-1, mnk-1, mog-3, mog-4, mppb-1, mpst-3, mrck-1, mre-11, mrg-1, mrpl-15, mrpl-18, mrpl-28, mrpl-37, mrpl-55, mrpr-1, mrps-21, mrps-35, mrps-7, mrt-2, mtcu-2, mtx-1, mut-15, mvk-1, mys-1,
nasp-2, ndk-1, ndua-2, ndua-8, ndub-7, nduc-2, nduf-2.2, nep-26, nfx-1, nfya-1, nhl-2, nhr-135, nhr-142, nhr-154, nhr-35, nhr-40, nhr-47, nhr-48, nhr-49, nhr-57, nifk-1, nipa-1, nipi-3, nit-1, nmat-2,
nol-58, nosr-1, npp-13, npp-14, npp-3, npp-6, npp-8, npr-23, nra-2, nrde-2, nrde-4, nsf-1, nspc-17, nsun-1, ntl-11, ntl-2.1, num-1, nuo-1, nurf-1, oga-1, otub-2, pak-2, par-5, pas-1, pbrm-1,
pbs-3, pcca-1, pccb-1, pck-1, pck-2, pcn-1, pcrg-1, pdhk-2, pdi-2, pdi-3, pdi-6, pdtf-1, pek-1, pfd-1, pfd-4, pfd-5, pfs-2, pgk-1, pgm-1, phdh-1, phka-1, pho-11, pifk-1A, pigb-1, pinn-1,
plp-2, plrg-1, pmp-5, pola-1, pole-1, ppcd-1, pph-4.1, ppm-1.G, ppm-2, pptr-2, pqbp-1.2, pqn-21, pqn-51, pqn-59, pqn-70, pro-1, prp-19, prp-8, psf-1, ptrn-1, puf-9, pyc-1, R01H5.2, R01H5.t1, R02D3.8,
R03G8.4, R04D3.t2, R04D3.t3, R05F9.14, R05H5.3, R06C1.10, R06C1.8, R08E5.1, R08F11.1, R106.8, R107.5, R10E11.10, R11A5.6, R12C12.8, R151.11, R151.12, R166.2, R186.3, R186.8, R53.11, R53.4, R53.9, rab-11.1, rab-5, rab-7,
rad-54.L, rae-1, rbbp-5, rbc-2, rbd-1, rbg-1, rbg-3, rbm-28, rbm-3.1, rbm-3.2, rbr-2, rfc-4, rheb-1, rhy-1, rib-2, rict-1, rips-1, rml-1, rnh-2, rom-4, rpa-2, rpb-11, rpl-10a, rpl-11.2, rpl-12,
rpl-13, rpl-14, rpl-15, rpl-18A, rpl-22, rpl-23, rpl-24, rpl-3, rpl-32, rpl-35, rpl-35A, rpl-36A, rpl-37A, rpl-39, rpl-4, rpl-41.2, rpl-5, rpl-6, rpl-7, rpl-7A, rpn-3, rpn-6.1, rpn-9, rpoa-12, rpr-1,
rps-10, rps-11, rps-12, rps-13, rps-15, rps-19, rps-20, rps-23, rps-24, rps-26, rps-27A, rps-28, rps-3A, rpsa-1, rsp-1, rsp-2, rsp-6, rsr-1, rsy-1, sam-4, sas-4, sax-2, sbt-1, scc-2, sco-1,
scpr-1, sdc-1, sdha-1, sdhd-1, sec-12, sec-15, sec-24.1, sec-3, sec-61.B, sec-61.G, sel-12, sem-5, semo-1, serp-1.1, set-16, set-2, set-21, set-26, set-4, sgt-1, sir-2.2, ska-1, ska-3, skn-1, slc-25A37,
slc-25A42, sls-2.1, sls-2.2, sls-2.6, sls-2.8, sluh-7, sma-2, smc-3, smc-5, smcl-1, smrd-1, sms-2, smu-1, smu-2, snap-1, snr-1, snr-2, snr-4, snx-1, snx-13, snx-3, sop-3, sor-3, sorf-1, spat-1,
spat-3, spc-1, spcs-2, spcs-3, spd-1, spd-5, spe-46, spe-48, spgt-1, spk-1, sqd-1, sqrd-1, srdf-3, srh-2, sri-5, srw-67, ssup-72, sta-1, sucl-1, sup-35, sup-5, supr-1, swp-1, sws-1, swsn-7,
syf-2, sym-4, T01B10.10, T01B10.9, T02E1.2, T04A8.17, T04A8.8, T04C10.7, T04C10.8, T06C12.16, T06D8.9, T07A9.12, T07F10.3, T09B4.t1, T09B4.t2, T09F3.4, T10B10.t1, T10B10.t2, T10B5.13, T10B5.3, T10B5.4, T12B3.8, T13C5.6, T13H2.9, T14B4.3,
T15B12.t1, T18D3.1, T18D3.9, T18D3.t1, T19B4.8, T19B4.9, T19C3.11, T19E7.25, T19E7.29, T21B4.18, T21B4.t1, T23F11.10, T23F6.3, T24B8.22, T27A3.12, T27A3.9, T27A8.8, T27E9.2, T28B11.1, T28B11.14, T28B11.17, T28B11.18, T28B8.1, T28F2.1, T28F2.2,
T28F2.t1, T28F4.1, T28F4.4, taap-1, taf-12, taf-4, taf-7.2, tag-124, tag-266, tag-267, tag-340, tag-72, tasp-1, tatn-1, tax-6, tbb-1, tbc-14, teg-1, thoc-5, thum-1, tif-1A, tim-1, tin-44, tmem-107, top-2,
tos-1, tpp-2, trap-2, trap-3, tre-1, tsr-2, ttc-4, ttc-7, tts-1, tub-2, tufm-2, twk-5, ubc-12, ubc-25, ubc-3, ubc-6, ubc-9, ubh-4, ubql-1, ucr-2.1, ufd-2, ufd-3, uggt-1, uggt-2, ugtp-1,
unc-108, unc-115, unc-85, uncp-18, unk-1, upp-1, usp-14, usp-4, VC5.2, VF15C11L.1, VF15C11L.2, vha-12, vha-13, vha-8, vhp-1, vig-1, vnut-1, vpr-1, vps-13D, vps-20, vps-24, vps-32.1, vps-45, vps-51, W01G7.4,
W02H5.11, W02H5.17, W02H5.2, W03C9.5, W03C9.9, W03F8.4, W03H9.2, W04C9.4, W05B2.8, W06B11.7, W06B11.9, W06H8.12, W06H8.17, W06H8.5, W06H8.6, W07E6.5, W07G4.5, W08E12.7, W08E3.4, W09G10.t2, W09G10.t3, wapl-1, WBGene00014038, WBGene00195249, wbp-4,
wdr-23, wdr-5.3, wip-1, wrm-1, wshc-2, wshc-4, wwp-1, xbp-1, xnd-1, xpo-7, Y105C5B.9, Y105C5B.t1, Y105C5B.t4, Y106G6E.7, Y106G6H.16, Y111B2A.12, Y111B2A.34, Y11D7A.10, Y15E3A.13, Y15E3A.8, Y17G7B.25, Y17G9B.5, Y18D10A.3, Y18D10A.4, Y22D7AL.10,
Y23H5B.10, Y23H5B.7, Y24D9A.10, Y24D9A.9, Y25C1A.8, Y34D9A.3, Y37A1B.330, Y37A1B.331, Y37A1B.332, Y37A1B.333, Y37A1B.336, Y37A1B.337, Y37E3.20, Y37E3.29, Y38A10A.10, Y38A10A.8, Y38E10A.22, Y38E10A.24, Y38E10A.t1, Y38F2AR.14, Y38F2AR.16, Y38H8A.10, Y39A1A.28, Y39B6A.43, Y39E4B.6,
Y39G8B.2, Y41C4A.22, Y41D4A.4, Y41D4A.6, Y41D4B.4, Y43F8B.2, Y43F8C.22, Y44A6C.1, Y44A6C.3, Y44A6C.4, Y46E12BL.2, Y46E12BL.9, Y47D3A.1, Y48A6B.3, Y48A6C.4, Y48B6A.21, Y49F6B.2, Y49F6B.8, Y50D4C.5, Y53F4B.11, Y53F4B.47, Y53F4B.48, Y53F4B.9, Y53G8B.2, Y53G8B.t4,
Y53G8B.t5, Y53H1A.2, Y54E10A.10, Y54G11A.17, Y54G11A.2, Y54G11A.7, Y54G9A.15, Y54G9A.16, Y55F3AR.2, Y55F3BR.15, Y55F3BR.19, Y56A3A.31, Y57G11C.3, Y59A8B.24, Y62E10A.20, Y62F5A.12, Y65B4BR.10, Y67A10A.14, Y71F9AL.19, Y71F9AL.21, Y71F9AL.9, Y71G10AR.5, Y71G12B.30, Y71H10A.3, Y71H2AM.20,
Y73B6BL.29, Y75B12B.11, Y75B12B.12, Y75B8A.23, Y75B8A.31, Y77E11A.7, Y82E9BR.27, Y82E9BR.3, Y82E9BR.30, Y82E9BR.t1, Y87G2A.1, Y87G2A.18, Y92H12BR.2, Y92H12BR.3, yars-2, ZC13.1, ZC204.14, ZC308.5, ZC308.6, ZC506.1, zfp-1, zfp-3, zfr-1, zip-3, zip-4,
zip-9, zipt-9, ZK20.8, ZK20.9, ZK470.4, ZK484.10, ZK484.9, ZK546.19, ZK593.13, ZK643.9, ZK666.11, ZK829.13, ZK994.7, ZK994.t2, znf-782, ztf-14, ztf-7, zyg-1, zyg-11
